Natural killer cell, Blood, Melanoma
Homo sapiens, CellMarker 2.0

Cell Ontology: CL:0000623
Papers: Natural-Killer-Derived Extracellular Vesicles: Immune Sensors and Interactors. Frontiers in immunology 2020 (PMID 32231660)
Tissue: Blood
Condition: Melanoma

Marker genes (6):
- CD40LG (CD40 ligand): reported as CD40L; experiment (PMID 32231660)
- granzymes: experiment (PMID 32231660)
- KLRD1 (killer cell lectin like receptor D1): reported as CD94; experiment (PMID 32231660)
- KLRK1 (killer cell lectin like receptor K1): reported as NKG2D; experiment (PMID 32231660)
- NCAM1 (neural cell adhesion molecule 1): reported as CD56; experiment (PMID 32231660)
- perforin: experiment (PMID 32231660)
